zeb1
Homo sapiens, Harmonizome dataset GeneRIF Biological Term Annotations

zinc finger E-box binding homeobox 1. This gene encodes a zinc finger transcription factor. The encoded protein likely plays a role in transcriptional repression of interleukin 2. Mutations in this gene have been associated with posterior polymorphous corneal dystrophy-3 and late-onset Fuchs endothelial corneal dystrophy. Alternatively spliced transcript variants encoding different isoforms have been described.[provided by RefSeq, Mar 2010] (NCBI Entrez Gene Database, 6935)

Set type: biological term
Association: gene-biological term associations from literature-supported statements describing functions of genes
Measurement: association by literature curation

Genes (76):
LAMC2 MYB CNOT6L CDH1 MIR23B ITGB4 MIR101-1 CCN6 ABCG2 SNAI2 SPRY2 CTNNB1 MIR655 ZEB1 ZEB2 SLC4A11 SPRR2A MIR1279 MIR200C VIM MSH6 HNRNPD SNAI1P1 TP73 TP53BP2
MIR200A TBK1 MIR1236 AKT1 AR CXADR SNAI1 CTNNBIP1 CLDN4 MUC1 SIX1 MIR182 MIR150 MIR146A TP53 LBX1 MIR141 CTBP1 MIR548M GPR32 CUL4A CHEK1 LEF1 ZNF143 COL8A2
CDH13 IFNL1 MIR200B MIR183 BAG3 EP300 GIT2 TGFB1 PKP3 SMAD3 ATM GLI2 MIR429 TWIST1 PTPN12 GRHL2 TGFBR2 GSK3B BCL6 MIR34A SMAD7 CSF2 TGFB2 MIR146B CDKN1A
MIR96
